# Placenta cell, Placenta, Infantile Hemangiomas

Organism: Homo sapiens
Source: CellMarker 2.0
Tissue: Placenta
Condition: Infantile Hemangiomas

Marker genes (1):
- CDX2 (caudal type homeobox 2): experiment (PMID 24401806)

Papers: Infantile hemangiomas exhibit neural crest and pericyte markers. Annals of plastic surgery 2014 (PMID 24401806)
